Organism: Homo sapiens
Source: Alliance of Genome Resources disease annotations
Evidence codes: IEA electronic annotation

Associated genes (1):
- IDH1 (isocitrate dehydrogenase (NADP(+)) 1): implicated via orthology, IEA based on Idh (Dme)

Further genes annotated to more specific terms (2):
IDH2 D2HGDH

Disease: D-2-hydroxyglutaric aciduria
An 2-hydroxyglutaric aciduria that involves developmental delay, seizures, weak muscle tone (hypotonia), and abnormalities in the largest part of the brain (the cerebrum), which controls many important functions such as muscle movement, speech, vision, thinking, emotion, and memory.
Identifier: DOID:0050575
Synonyms: D-2-alpha hydroxyglutaric aciduria; D2HGA
Parent terms: is a 2-hydroxyglutaric aciduria
Child terms with annotated genes: D-2-hydroxyglutaric aciduria 1 (1); D-2-hydroxyglutaric aciduria 2 (1)
